# 0610010B08Rik

Organism: Mus musculus
Source: miEAA, miRTarBase mature

microRNAs (3):
mmu-miR-150-5p, mmu-miR-5127, mmu-miR-540-3p
